Set: GOBP_REGULATION_OF_DEFENSE_RESPONSE
Species: Mus musculus
Database: MSigDB 2026.2.Mm, GO biological process
Description: regulation of defense response
Exact source: GO:0031347

Members (968):
1700017B05Rik A2m Aars2 Abcc1 Abhd12 Abhd17a Abhd8 Abr Ace2 Acod1 Acp5 Ada Adam8 Adamts12 Adar Adcy7 Adcyap1 Adipoq Adora1 Adora2a Adora2b Adora3 Ager Agt Ahr
Ahsg Aim2 Akirin2 Akna Akt1 Alox15 Alox5 Alox5ap Alpk1 Ankrd17 Anxa1 Aoah Aoc3 Ap1g1 Ap3b1 Apoa1 Apobec3 Apoe App Appl1 Appl2 Arel1 Arf6 Arg1 Arg2
Armh3 Armh4 Arnt Arrb2 Ash1l Atat1 Atg12 Atg5 Atm Aurkb Banf1 Bap1 Bcl10 Bcl6 Bcl6b Bcr Becn1 Bid Bpifb1 Brcc3 Brcc3dc Brd4 Bst1 Btk C1qbp
C1qtnf12 C1qtnf3 C1qtnf4 C2cd4a C2cd4b C3 Cactin Cadm1 Calhm2 Calhm6 Camk2n1 Camp Card9 Casp1 Casp12 Casp3 Casp4 Casp6 Casp8 Casr Cav1 Ccdc134 Ccdc92 Cck Cckbr
Ccl1 Ccl24 Ccl3 Ccl5 Ccl7 Ccn3 Ccn4 Ccr1 Ccr1l1 Ccr2 Ccr5 Ccr7 Cd14 Cd160 Cd200 Cd200l1 Cd200r1 Cd200r2 Cd200r3 Cd200r4 Cd226 Cd24a Cd274 Cd276 Cd28
Cd300a Cd300c Cd300c2 Cd300e Cd300ld3 Cd300lf Cd33 Cd36 Cd37 Cd44 Cd47 Cd69 Cd74 Cd81 Cd86 Cd96 Cdc37 Cdh5 Ceacam1 Cebpa Cebpb Celf1 Cep63 Cfh Cfhr4
Cfi Cfp Cgas Chrna7 Chuk Clcf1 Clec12a Clec12b Clec16a Clec2d Clec4e Clec4n Clec7a Clnk Clock Clpb Cma1 Cmtm7 Cnot7 Cnr1 Cpt1a Cptp Crh Crk Crtam
Csf1r Csnk1a1 Cst7 Ctla2a Ctsc Ctss Cul5 Cx3cl1 Cx3cr1 Cxcl17 Cyba Cyld Cyp19a1 Dab2ip Dagla Daglb Dcst1 Ddt Ddx39a Ddx3x Ddx41 Ddx56 Ddx60 Dhx33 Dhx35
Dhx58 Dhx9 Dicer1 Dnaja3 Dnase1 Dnase1l3 Dpp4 Dpp8 Dpp9 Drd1 Drd2 Drosha Dsg2 Dtx3l Dtx4 Duox1 Duoxa1 Duoxa2 Dusp10 Ecsit Ednrb Egfr Eif2ak2 Eif2ak4 Eif4e2
Elf4 Elmod2 Elp6 Emilin1 Emilin2 Enpp3 Epg5 Ephb2 Erbin Ercc6 Ereg Esr1 Ets1 Evpl Extl3 F12 F2rl1 Fabp4 Fadd Fam118b Fam120a Fam3a Fam76b Fanca Fancd2
Fbxl2 Fcer1a Fcer1g Fcgr1 Fcgr2b Fcgr3 Fcna Fcnb Fem1a Fem1al Ffar2 Ffar3 Ffar4 Fgl2 Fgr Fndc4 Fosl1 Foxf1 Foxp1 Foxp3 Fpr2 Frk Fut7 Fxr1 Gata3
Gata6 Gba1 Gbp2 Gbp2b Gbp3 Gbp4 Gbp5 Gbp7 Gbp9 Gdi1 Gfer Gfi1 Ggt1 Ghrl Ghsr Gigyf2 Gimap3 Gimap5 Git1 Gja1 Gkn2 Gm12610 Gm45837 Gm5849 Gm6377
Gna14 Gnas Gpatch3 Gper1 Gpr108 Gpr17 Gpr31b Gpr4 Gps2 Gpsm3 Gpx1 Gpx2 Gramd4 Grb2 Grn Grp Grpr Gsdmd Gstp1 Gusb Gzmk H2-M3 H60b Hamp Havcr2
Hcfc2 Hdac6 Herc6 Hexim1 Hgf Hmgb1 Hmgb2 Hpse Hpx Hsp90aa1 Hsp90b1 Hspa1a Hspa1b Hspa4 Hspa8 Hspd1 Htr2a Htra1 Hyal2 Ido1 Ier3 Ifi203 Ifi204 Ifi205 Ifi206
Ifi207 Ifi208 Ifi209 Ifi211 Ifi213 Ifi214 Ifi35 Ifih1 Ifna1 Ifnb1 Ifng Ifnlr1 Igf1 Igf2 Ighe Ighg1 Ighg2b Ighg2c Ighg3 Igtp Ikbip Ikbke Il10 Il10ra Il12a
Il12b Il12rb1 Il13 Il15 Il16 Il17a Il17f Il17ra Il17rb Il18 Il18rap Il1b Il1r1 Il1rl1 Il1rl2 Il2 Il20rb Il21 Il22 Il22b Il22ra1 Il22ra2 Il23a Il23r Il27
Il2ra Il33 Il4 Il6 Ilrun Inava Inpp5d Ins1 Ins2 Ipo5 Irak1 Irak2 Irak3 Irak4 Irf1 Irf2 Irf3 Irf4 Irf5 Irf7 Irgm1 Irgm2 Isg15 Isl1 Itch
Ivl Jak2 Kars1 Kat2a Kat5 Kcnj8 Kcnk13 Kcnk6 Kcnn4 Klk7 Klrb1 Klrb1a Klrb1b Klrb1c Klrb1f Klrc1 Klrc2 Klrc3 Klrd1 Klre1 Klri1 Klri2 Klrk1 Krt1 Lacc1
Lag3 Lamp1 Lamp2 Lats1 Lats2 Lbp Ldlr Lep Letmd1 Lgals1 Lgals2 Lgals9 Lgr4 Lilra5 Lpcat3 Lpl Lrch4 Lrfn5 Lrp1 Lrp8 Lrrc14 Lrrc19 Lrrfip2 Lrrk2 Lrsam1
Lsm14a Lta Ltf Ly96 Lyar Lyn Lyplal1 Macir Map2k3 Map2k6 Map3k20 Map3k7 Map3k8 Mapk1 Mapk11 Mapk13 Mapk14 Mapk3 Mapk8 Mapkapk2 Mapkapk3 Mapkbp1 Marchf5 Mark4 Mas1
Masp1 Masp2 Matr3 Mavs Mbl2 Mcoln1 Mcph1 Mdk Med1 Mef2c Mefv Metrnl Mettl3 Mfhas1 Mgll Mif Mir147 Mir7578 Mkrn2 Mmp12 Mmp2 Mmp8 Mmrn2 Mndal Msr1
Mtor Muc19 Mul1 Mvk Myd88 Myo1f N4bp1 Nagk Naglu Napepld Ncf1 Ndfip1 Nectin2 Nectin4 Nek7 Nek9 Nfatc1 Nfe2l1 Nfe2l2 Nfkb1 Nfkbia Nfkbil1 Nfkbiz Ninj1 Nkg7
Nlrc3 Nlrc4 Nlrc5 Nlrp10 Nlrp12 Nlrp14 Nlrp1a Nlrp1b Nlrp3 Nlrp4a Nlrp4b Nlrp4c Nlrp4e Nlrp4f Nlrp5 Nlrp6 Nlrp9a Nlrp9b Nlrp9c Nlrx1 Nmi Nod1 Nod2 Nono Nop53
Npas2 Nploc4 Npy Npy1r Npy5r Nr1d1 Nr1d2 Nr1h2 Nr1h3 Nr1h4 Nr1h5 Nr3c1 Nr4a3 Nr5a2 Nt5c2 Nt5e Ntsr1 Nupr1 Oas1a Oas1c Oas1d Oas1e Oas1f Oas1h Oas3
Oasl1 Ogt Optn Or6a2 Osm Otop1 Otud4 Otulin P2rx7 Park7 Parp1 Parp14 Parp9 Pbk Pbld1 Pbld2 Pcbp2 Pdcd10 Pdcd4 Pde5a Pdpk1 Peli1 Peli2 Peli3 Penk
Pepd Pf4 Pgc Pglyrp1 Pglyrp2 Phb1 Phb2 Pik3ap1 Pik3c3 Pik3cg Pik3r1 Pik3r6 Pikfyve Pim1 Pja2 Pla2g10 Pla2g2d Pla2g3 Pla2g5 Plcg2 Pld3 Pld4 Plscr1 Plscr2 Pml
Pmp22 Polr3b Polr3c Polr3d Polr3f Polr3g Pomc Ppara Pparg Ppl Ppm1b Ppp1r13l Ppp2ca Ppp2r3c Ppp3cb Ppp6c Ppt1 Pqbp1 Prkca Prkcd Prkce Prkd1 Prkdc Prmt2 Prmt5
Prnp Proc Psma1 Psma6 Psmb4 Pspc1 Pten Ptger3 Ptger4 Ptges Ptgis Ptgs2 Ptgs2os Ptpn2 Ptpn22 Ptpn6 Ptprs Pum1 Pum2 Pvr Pycard Rab11fip2 Rab13 Rab34 Rab7b
Rabgef1 Raet1e Rag1 Ralb Ranbp2 Rasgrp1 Rasgrp4 Rb1 Rbm14 Rbm47 Reg3a Reg3g Rela Rftn1 Rhbdd3 Rictor Rigi Riok3 Ripk1 Ripk2 Rnf115 Rnf125 Rnf135 Rnf144a Rnf170
Rnf185 Rnf216 Rnf220 Rnf26 Rnf26rt Rnf31 Rnf34 Rnf39 Rnf7 Rora Rps19 Rps6ka3 Rsad2 Rtn4 S100a14 S100a8 S100a9 Samhd1 Sarm1 Sbno1 Sbno2 Scgb1a1 Scimp Sec14l1 Selenok
Selenos Sema7a Serpinb1a Serpinb9 Serpinb9b Serpinb9c Serpinb9d Serpinb9e Serpinb9f Serpinb9g Serpinb9h Serpine1 Serping1 Setd4 Setd6 Sfn Sfpq Sh2d1a Sh2d1b1 Sh2d1b2 Shank3 Sharpin Shpk Siglece Siglecg
Siglech Sin3a Sirpa Sirt2 Slamf6 Slamf8 Slc15a2 Slc15a3 Slc15a4 Slc19a1 Slc39a8 Slc46a2 Slc7a2 Smad3 Smad6 Smim30 Smpdl3a Smpdl3b Smurf1 Smurf2 Snca Snx4 Socs3 Socs5 Sod1
Spata2 Sphk1 Spi1 Spn Spsb3 Sqstm1 Src Srebf1 Stap1 Stat1 Stat2 Stat3 Stat5a Stat5b Steep1 Sting1 Stk39 Stmp1 Sucnr1 Susd4 Syk Syt11 Tab1 Tac1 Tafa3
Tap1 Tap2 Tarbp2 Tasl Tax1bp1 Tbc1d23 Tbk1 Tff2 Tgfb1 Ticam1 Ticam2 Tifa Tifab Tigit Tirap Tkfc Tlr1 Tlr11 Tlr12 Tlr13 Tlr2 Tlr3 Tlr4 Tlr5 Tlr6
Tlr7 Tlr8 Tlr9 Tmem126a Tmsb4x Tnc Tnf Tnfaip3 Tnfaip6 Tnfaip8l2 Tnfrsf11a Tnfrsf1a Tnfrsf1b Tnfsf11 Tnfsf18 Tnfsf4 Tnip1 Tnip2 Tnip3 Tomm70a Tradd Traf1 Traf2 Traf3 Traf3ip1
Traf3ip2 Traf3ip3 Traf6 Trafd1 Trem2 Trem3 Treml4 Trex1 Tril Trim10 Trim11 Trim12c Trim15 Trim21 Trim25 Trim3 Trim30a Trim30c Trim30d Trim31 Trim32 Trim38 Trim41 Trim44 Trim45
Trim5 Trim56 Trim6 Trim62 Trim65 Trim69 Trpv4 Tslp Tspan32 Tspan6 Ttbk1 Ttc1 Ttll12 Txk Tyro3 Tyrobp Uaca Ubac2 Ube2k Ubqln1 Ucn Ufd1 Ufl1 Ulbp1 Unc13b
Unc93b1 Usp15 Usp17le Usp18 Usp27x Usp29 Usp38 Usp50 Vamp8 Vav1 Vps35 Vsig4 Washc4 Wdfy1 Wfdc1 Wnt5a Xcl1 Xiap Xpnpep1 Xrcc5 Xrcc6 Ythdf2 Ythdf3 Ywhae Ywhaz
Zbp1 Zc3h12a Zc3hav1 Zcchc3 Zdhhc1 Zdhhc11 Zdhhc12 Zdhhc18 Zdhhc3 Zdhhc4 Zdhhc5 Zdhhc9 Zfp36 Zmpste24 Znfx1 Znrf1 Znrf4 Zp3
